Gene list: Neuroblastic tumors
Species: Homo sapiens
Database: Enrichr library DisGeNET
Set type: genes associated with a disease
Resource: https://www.disgenet.org

Genes (47):
ACKR3, ALK, ARHGAP24, ASPH, BRAF, CASR, CCM2, CENPF, CHD5, CXCL13, CXCR4, CXCR5, DAPK3, DCX, DLK1, GAL, HSPA5, HTC2, ITGA5, ITGAV, ITGB1, KIDINS220, KIT, KITLG, LGALS16,
LGALS3, MAP3K12, MYCN, NCAM1, NR4A2, NTRK1, PDPN, PEA15, PHOX2B, PTHLH, RASSF1, RASSF5, RET, SPP1, STMN2, TERT, TGFBR3, TP53, TP73, UBE2N, VTN, ZMYND10
